# autosomal recessive optic atrophy

Organism: Homo sapiens
Source: GenCC gene-disease validity submissions

Genes (5):
- ACO2 (aconitase 2): supportive (autosomal recessive, Orphanet) PMID:25351951
- MCAT (malonyl-CoA-acyl carrier protein transacylase): supportive (autosomal recessive, Orphanet) PMID:31915829
- MECR (mitochondrial trans-2-enoyl-CoA reductase): supportive (autosomal recessive, Orphanet) PMID:37734847
- RTN4IP1 (reticulon 4 interacting protein 1): supportive (autosomal recessive, Orphanet) PMID:26593267
- YME1L1 (YME1 like 1 ATPase): supportive (autosomal recessive, Orphanet) PMID:27495975

Identifier: MONDO:0014753
